Lachesis stenophrys: curated Gene Ontology annotations
Source: UniProt-GOA
Evidence codes: EXP inferred from experiment; IDA direct assay; IPI physical interaction

heterophilic cell-cell adhesion (biological process, GO:0007157)
- Q9PSM4 (C-type lectin LmsL): involved in, IDA PMID:9700367; involved in, IDA PMID:3671807

extracellular region (cellular component, GO:0005576)
- Q9PSM4: located in, IDA PMID:3671807; located in, IDA PMID:9700367
- P84651 (Acidic phospholipase A2): located in, EXP PMID:18473155

protein-containing complex (cellular component, GO:0032991)
- Q9PSM4: part of, IPI with UniProtKB:Q9PSM4 PMID:9700367

A2-type glycerophospholipase activity (molecular function, GO:0004623)
- P84651: enables, EXP PMID:18473155

toxin activity (molecular function, GO:0090729)
- Q9PSM4: enables, IDA in interaction with taxon 9606 PMID:3671807; enables, IDA in interaction with taxon 9606 PMID:9700367
